Organism: Homo sapiens
Source: DisGeNET, all sources
Class: Disease or Syndrome

Score 0.3 or more (26):
- HTR2B (5-hydroxytryptamine receptor 2B)
- FGFR1 (fibroblast growth factor receptor 1)
- IL1B (interleukin 1 beta)
- BGLAP (bone gamma-carboxyglutamate protein)
- C6 (complement C6)
- CASP3 (caspase 3)
- COL1A1 (collagen type I alpha 1 chain)
- COL1A2 (collagen type I alpha 2 chain)
- FCGR1A (Fc gamma receptor Ia)
- IL18 (interleukin 18)
- ITGB2 (integrin subunit beta 2)
- JAK2 (Janus kinase 2)
- LCN2 (lipocalin 2)
- LSP1 (lymphocyte specific protein 1)
- NOTCH1 (notch receptor 1)
- PTPN6 (protein tyrosine phosphatase non-receptor type 6)
- CCL2 (C-C motif chemokine ligand 2)
- SPN (sialophorin)
- SPP1 (secreted phosphoprotein 1)
- TIMP1 (TIMP metallopeptidase inhibitor 1)
- LY86 (lymphocyte antigen 86)
- ADAMTSL2 (ADAMTS like 2)
- PCDHA9 (protocadherin alpha 9)
- RIPK3 (receptor interacting serine/threonine kinase 3)
- PYCARD (PYD and CARD domain containing)
- COL18A1 (collagen type XVIII alpha 1 chain)

Score 0.1 to 0.3 (2):
TNF GALNT1

Score below 0.1, mostly text-mined (51):
CALR, FLNA, TGFB1, VWF, ACACA, APLNR, APOE, HCN2, BMP2, CALCR, CAPN2, CRP, ACE, F2, F10, FDPS, FN1, GAP43, GATA4, HTR1B, TNC, IDS, IL1R1, IL13, IL17A,
KCNK1, LGALS3BP, LPA, NOS3, PITX1, PON1, PTH, RYR2, SLC6A4, SLC6A8, TRIM21, TH, MYOM2, BMS1, PDLIM5, POSTN, CNMD, MMRN1, KCNIP2, IL23A, CXCL16, IFIH1, VKORC1, GATA5, ADAMTS19,
TRIM72

Disease: Heart valve disease
UMLS: C0018824
